# retinal pigmented epithelium

Organism: Danio rerio
Source: FishEnrichr library Phenotype GeneRIF Predicted zscore
Set type: genes predicted for the term from their co-expression with genes already linked to it

Genes (81):
pax6b bace2 hoxb1a wnt3a fzd7a cers2b guca1c wnt9a opn1sw2 hes3 rax cdx4 otx2b six7 lfng prnpa fbn3 opn1lw1 qkia fezf2 her8a pmela nrarpa nr2e1 crabp2b
oca2 gja4 dld ewsr1a gli2b gatd3l otx2a myf5 six3b greb1 atp6v0ca slc45a2 vsx2 lrp2a slc24a5 bhlhe22 efnb2b gbx2 tfap2a vsx1 shhb pax6a smo lhx4 cct2
ndrg1b en2a pmelb gli2a gli1 znf503 elovl4b neurog1 hmx1 crb1 frem1b vangl2 rho igf2bp1 itgb8 smarcc1a tspan36 lamb1a mab21l1 hs3st3l cyp2aa9 cdh2 isl2a nog1 ptch2
wnt5b opn4.1 unc119a1 cep290 alcamb gpc4
